Organism: Homo sapiens
Source: Harmonizome dataset TISSUES Text-mining Tissue Protein Expression Evidence Scores
Set type: tissue
Association: protein-tissue associations from automated text-mining of biomedical literature
Measurement: association by text-mining

Genes (1653):
BGLAP, ALPL, ALPP, ALPG, CD34, PTH, ACAN, INS, BMP2, RUNX2, IGF1, TNFRSF11B, ACP3, MYOD1, CSF2, SPP1, TGFB1, DNAH8, IL6, MMP13, CD4, DMD, CS, ALB, SOX9,
TNF, TNFSF11, MYOG, CTSK, MSTN, CALCA, CD79A, NOTCH1, IVD, IL3, IL1B, AKT1, COL2A1, RYR1, PTHLH, CD19, SP7, CD38, FN1, MB, CXCL12, SOST, IBSP, TPM1, THY1,
BMP7, MMP3, FLT3, CD44, THPO, FGF2, CD33, TTN, UCP3, COMP, FBXO32, INSR, MGAM, CACNA1S, PYGM, NFATC1, PYGL, PYGB, MYF5, IRS1, IHH, LEP, TP53, PPARG, CRP,
MMP9, ADAMTS5, ADAMTS4, CD5, MMP1, ACHE, BMP4, IL1A, NCAM1, COL6A1, VEGFA, PFKM, COL1A1, VDR, SPARC, ITGAM, CSF3, FGFR3, CD68, TNNT2, MTOR, B2M, CASQ1, CASP3, SOD2,
SCN4A, DCN, COL1A2, ADAMTS3, EPO, KITLG, BCR, MMP2, MYH6, LYZ, PAX7, HLA-C, COL10A1, CD7, FOS, IL2, ESR1, TF, HBA2, FTH1, CASQ2, TIMP1, CALM1, SHH, CALM3,
CALM2, JAK2, JUN, APOE, FTL, MYF6, FGF1, MYBPC1, CALCR, NOG, PIGA, BGN, HBA1, NEB, CD40, MPL, SMUG1, PROM1, PAX3, DKK1, GLB1, ENO2, QDPR, MPO, TAC1,
HK1, LRP5, PTGS2, DAG1, CD86, LPL, FGF23, SRC, FUT4, BCHE, MSX2, IFNA1, CCND1, DNTT, IGFBP3, CCL2, ICAM1, CSF1R, POMC, PTPRC, HLA-A, TFRC, MBP, BMP6, FGFR2,
ABL1, PSMA7, CAT, GOT2, PRG4, BAX, TGFB3, DLX5, UCP2, TSPO, GAPDH, VCAM1, ATP2A1, CSN1S1, PCNA, PIK3C2A, SEBOX, ANK1, STAT3, MYEF2, DYSF, ACE, ANXA5, IL4, ITGB3,
ATIC, EIF4EBP1, NFAT5, SPTA1, FMOD, PKM, TTR, CKM, IL11, EPB41, RARA, GDF5, HRAS, TLR4, F2, MATN1, GAA, ASRGL1, BMP3, PPARGC1A, CD22, PTH1R, VCL, PKLR, TNC,
MGP, GPX1, FGFR1, CD36, ITGA4, CXCR4, CD80, CAST, UTRN, MSLNL, FANCA, ITGA2, NOS3, NPS, TGFB2, ITGA5, PAX5, S100B, CAPN3, EPOR, LAX1, CTSB, CTSS, RARS1, ITGA2B,
RPS6KB1, EXT2, NGF, RUNX1, HLA-B, ACTG1, PPARA, AR, CD40LG, VCAN, GPX4, LMNA, UCP1, GPX5, CA2, GJA1, VWF, IL10, WT1, CSF1, EXT1, B3GAT1, IL7, PHEX, WNT3A,
SOX6, FLT1, GBA1, IL1RN, CCL3, TNFSF13B, RPS6, TPM2, CST7, HK2, F8, ADA, FOXO1, KIF21A, ACTB, NF1, SGCA, IGF2, CAPN2, MNX1, TNFRSF1B, NES, IGFBP5, SLC2A1, SST,
CAV3, DCSTAMP, SIRT1, HIF1A, KDR, HSPA4, TNFRSF11A, MCAM, GOT1, HCRT, LDLR, CCN2, FASLG, CDKN2A, PAX2, NPY, PTCH1, FANCC, FOXP3, MEF2C, MDH2, CA3, CCR2, MDH1, CCR5,
MAPK14, AMPD1, SCARB2, KNG1, NR3C1, CD27, RAG2, CLCN1, MYD88, SOX5, CD59, CAMP, DLL1, BCL2L1, TRAF6, CR1, SCARB1, CNMD, IDH2, HADH, TLR2, SBDS, TRDN, FANCD2, MMP14,
SRY, PDGFB, BCL6, GFAP, BDNF, GSN, PTGDS, PLA2G1B, FANCL, LAMA2, MYL2, MATK, MEPE, MAPT, CDC73, SDC1, SPTB, DKC1, DECR1, ZFPM1, GHR, MYL1, OSM, TFAM, TCIRG1,
TIMP2, PLG, TNFRSF1A, PLN, CSF3R, IL2RA, AFP, TBC1D4, YIPF1, MYLK, GCG, RNASEH2A, MAEA, GUSB, COL11A2, HDAC9, RYR2, PTPN11, NPM1, MAPK8, G6PD, CD9, CASR, MUSK, MSX1,
SMAD2, COL11A2P1, ALK, MATN3, KRAS, IGF1R, FST, CDKN1A, DNM2, IL5, CXCL8, IRS2, CTSD, MET, HOXD9, RYR3, HPR, ASPSCR1, MYH11, IRF4, CASP8, CHRD, ACACB, TNNI3, PGRMC1,
LTF, CLCN7, NCOA1, BCS1L, ESR2, NANOG, COL9A2, ELANE, XBP1, FER, GH1, CDH2, MMP8, SGCD, IL6R, MDM2, LDHA, FRZB, RAG1, ADIPOR1, CXCL13, OGN, AQP4, PAX1, CREB1,
DHFR, MYCN, TLR9, F3, IL17A, PVALB, CHI3L1, MYRF, HOXA9, TCF3, PDE8B, TERT, TBC1D1, GSTA1, HP, LOX, NFKBIA, IGFBP2, LCK, GSTA4, FKBP1A, PTN, LIPE, ITGAL, CST3,
ATP11A, GSTA2, GSTA3, OMD, STAT1, HOXB4, GNE, CTSL, HAPLN1, PLAT, FBN1, ABCB1, NGFR, EIF4E, LEPR, JAG1, SLC16A3, CRYAB, PTPN1, AKT2, ANGPT1, MYH1, CBL, FGF8, CXCL10,
PLAU, NRAS, FABP3, AVP, DLK1, COX4I1, WNT5A, RAC1, SLC16A4, RB1, FABP4, BCL2, BAG2, FGF7, MYH2, RAC3, RUNX1T1, BMP1, ACTA1, SMAD5, TNFSF10, UROS, PRNP, EVPL, TIMP3,
EDN1, MYC, IGFBP1, ATF4, SELL, KL, OSCAR, CAPN15, FDPS, CALD1, SOX2, SMAD3, LUM, MEF2A, ATM, EMD, TNNT1, COL9A1, CASP9, PBX1, SOCS3, ACP5, TH, SHBG, ENO3,
MMD, SRF, PREB, EIF4G1, PARP1, BTK, TGFBR2, IAPP, CRH, IRF6, MYBPC3, PPARD, SYP, MLX, CD6, DMPK, BMP5, IDH1, ERBB2, CD24, ETV6, GJB6, HOXD13, ENPP1, MAPK3,
AHSG, TWIST1, MYBPC2, GPI, CHRNA4, PNMA2, GATA4, MIA, GYPA, PGK1, MYOM2, SFRP1, MBTPS1, THUMPD1, ATP12A, AGO2, RICTOR, NAAA, PRF1, ATP4A, FASN, SHOX, FIP1L1, EGFR, RGMA,
HBB, HDAC4, CNTF, GDF6, GATA2, MYH4, MYB, CKMT2, PDGFRA, MUL1, EEF2, CCR7, H3-3B, H3-3A, SCD, FGF4, MTM1, KLK3, ANKH, PTGER4, LTA, GDF2, CDK2, CCR1, GDNF,
RETN, OBSCN, NELL1, HMOX1, MYL3, MITF, CILP, GLI1, PF4, SAA1, PPP1R3A, CARD17P, CFL1, H3-7, AK1, COL11A1, ITGB1, GLUL, NT5E, NUP98, CP, SMAD4, GYG1, PRKAG3, CKB,
SIX1, SELP, CHAT, HSP90AA1, COL9A3, TRIM37, WNT1, TRIM63, MCM8, PSMC6, GNRH1, EWSR1, FOXO3, HDX, SH3BP2, MYH3, CD52, NOS2, NF2, SLC7A11, CTSC, TPI1, MECOM, APP, ASPN,
HGD, PRKN, ATP2A2, CD79B, ID1, SLC17A5, F9, CHL1, CHKB, SELE, TMTC1, PDGFRB, CDK4, TXN, POSTN, MEIS1, UBE2K, KRT19, LRP6, RNASE3, EDA, PGF, GLI3, RALA, PTPN12,
RPS19, TBX1, GRB2, SYK, MYOT, BCL2L11, EGR1, DCD, BAG1, PRDM1, DES, SQSTM1, TRAC, PRRC2A, HLA-DRB1, ARAF, CXCL1, ADIPOR2, CD163, TNMD, PRL, NTF3, MRAP, BMPR1A, MAF,
SLC27A1, FAM120A, SERPINC1, BIRC5, PTPRD, CDH11, ADCY2, CSRP3, KLF10, ANKRD2, TNNT3, TRH, ID2, TOP1, CCL5, PDXK, GC, VIP, GHRL, DNMT3B, CD69, FLNA, MYL12A, NPPA, GALNS,
KMT2A, BMP2K, LYN, CXCR2, SLN, KLRA1P, CXCR3, HMGB1, AMELX, RET, CSF2RA, PABPN1, TRPV1, CKMT1A, HMGA2, HAND2, RAPSN, SH2D1A, AMELY, GGT1, HBG2, REN, REL, PTGES, IL18,
IL7R, HOXA2, TNNI2, ACVR1, MGAT4C, CD55, EIF2AK3, GZMB, HTRA1, IGFBP6, CCR3, IFNA2, FUS, SREBF1, THBS1, RING1, NANS, GNAS, PXN, LGALS3, CYP27B1, MBNL1, ACVR2B, CHAD, DSPP,
BMPR2, TYROBP, RDH11, HNF4A, IFNB1, IDUA, PLCL1, HLA-DRB4, AMPD3, GSK3B, TG, PRTN3, SGCG, WNT10B, PTEN, ACTN2, NDUFAB1, GALP, IDO1, PPT1, MOG, CCR4, CX3CR1, APOA1, ITGA7,
SMURF1, GSR, FBN2, CTRL, SCN3A, NOTCH2NLA, HAMP, ARHGDIA, CKMT1B, MMP7, CXCR5, CDC42, NT5M, CEBPE, LDHB, SYPL2, SERPINE1, NPPC, CHIT1, SCN8A, PPBP, TRIM72, GLI2, NOTCH2, AQP1,
CDH5, SATB2, KNTC1, JAK3, MCAT, MYLK2, PRELP, TACR1, STK11, TINF2, CCN1, PML, ALAD, CD48, GYPC, IGHV5-51, PHOX2A, PGAM2, HLA-DRB5, MEF2D, PMP22, LGALS1, CLEC10A, BACE1, TES,
HLA-DPB1, FANCE, ABCG2, CTSG, PIDD1, CKAP2, SMAD7, ZNF384, XIAP, SDC2, PTGS1, RAC2, SEC23B, MLC1, S100A9, CDH1, MME, MAFB, ZHX2, LHB, TEF, MFN2, CAV1, S100G, WRNIP1,
CYGB, AMIGO2, HYLS1, ATP6V0A2, BPGM, ETS1, DBH, GAL, AKR1B1, HADHA, VCP, TPMT, HHAT, RELB, EDNRA, XYLT1, CD58, PDYN, SETD1A, TET2, CLEC3A, SIX4, FOSL1, ALX4, EBF1,
FXYD1, IL15, PTPN3, CFD, TYRO3, CNR1, DMRTA1, KRT18, CDA, NAMPT, VAV1, CXCL9, UBE2H, HAS2, FKTN, CAPNS1, SERPINH1, IGFBP4, CD276, ANKRD1, SMAD6, MMP10, TIA1, CABIN1, SELENON,
AMER1, PGM1, PLEK, CTLA4, LEF1, SMO, PDLIM7, TPM3, SDF4, PAX9, LGALS7, ADRB2, GP1BA, PTPA, AHR, CAPN1, HSPD1, C5AR1, PITX2, PROS1, SDC4, BNIP3, OSTN, DLX3, MMP25,
CCL13, CLEC2B, VIM, FNDC5, DDR2, GYPE, FOXD3, AMPD2, NOCT, MMP12, AGL, TGFBR1, RPTOR, CTNNBIP1, FLNC, PHF12, CCND3, PFN2, TGM2, SIK1, NEFH, CCL4, CD47, HOXA13, NRF1,
ARPP21, SELPLG, BCKDHA, SFRP2, MKI67, ERVW-1, SLC26A2, FGF21, CXCL2, PNPLA2, SDC3, EFNB2, SEMA3A, LIG3, TLR3, COL18A1, GAD2, CEBPD, FKRP, TAL1, ADAM12, RELA, HSPG2, MYOZ1, ADAMTS1,
DDIT4, CDK6, TRPV4, HSF4, LAMB2, SGO1, MYBPH, FGF6, AGER, TMOD1, BECN1, PER1, G6PC1, ACTC1, S100A1, COL3A1, GDF7, FECH, POLG, RNASE1, CLEC3B, TNNI1, OSTM1, MTHFR, GHRH,
MYO1G, NOP10, SLC5A7, AICDA, NRP1, MPIG6B, ALAS2, DLX6, PTS, C3, ITGAV, PRKAR1A, AXIN2, MAG, HDC, FLNB, GAB2, MYOCD, HAS1, UNC45B, CRAT, ANXA2, RHO, ADM, JAK1,
TMEM54, PGAM1, CD99, HEBP1, CA10, DPP4, PPP1R1A, GYS1, LAP3, HGF, CBS, BMX, UNG, HDAC1, GLA, SIRPA, VIL1, H4C13, H4C16, CDKN1B, GLS2, LDHC, CYCS, PRSS21, IDS,
ZBTB16, H4C3, H4C2, H4C1, H4C6, H4C5, H4C4, H4C12, H4C11, H4C9, H4C8, SALL4, H4C15, H4C14, ISL1, JMJD6, PPARGC1B, RBFOX3, FGD1, LIF, PRAME, FANCI, OAT, OSTC, FGFR4,
PITX1, CCND2, RBPJ, GADD45B, SFRP4, CD177, WNT11, MAP2, ASPH, LIFR, FGF9, BRIP1, NMT1, PLIN1, THBD, SCX, FGF10, KRT8, APOB, ACKR1, CD83, CNBP, FES, LBR, GDF11,
GPNMB, H2AX, ACYP1, ITGB2, GREM2, HOXD11, OGDH, MYH7, GMPS, HSPA1A, TYR, KIT, ACYP2, HOXC8, APPL1, SRL, FEN1, P2RX7, CDKN1C, TAP1, MYH8, CRTAP, ITGAE, IL2RG, SPTAN1,
WNT16, FGF18, SETD2, MUC1, WNT9A, ESRRA, CARD16, TRPS1, LIM2, CDAN1, ANGPT2, SPI1, ADO, CFL2, KAT2B, SNTA1, EEF1A1, FLI1, CARTPT, IRF1, RPS6KB2, NHS, NGDN, PNOC, BSG,
BIN1, KRT20, ADRB3, GCH1, EIF2S1, GFI1, CHEK1, CMA1, PGR, FOXO4, IL1R1, ALDOA, KLF4, S100A8, IRF8, A1BG, RHD, ID3, NDUFA5, GAP43, MRC1, SMN2, OPRM1, TMOD4, SLC2A4,
S100A4, HLA-E, SRCIN1, NFATC2, CCL19, MIF, CTSA, EZH2, VEGFC, LGALS4, TSHR, SLC3A2, STAT5B, IARS1, ODC1, FZD1, CALR, NFE2, MNT, PSEN1, SLC6A7, TLR7, CSK, HMGCR, GDF10,
LY96, HEY1, IFITM5, LPA, HPX, F2R, AGT, NOS1, NEUROD1, CAMK2B, MATN4, CCN4, ADSL, BMI1, IDE, PER2, LDHAL6A, ATP6V0A1, ANO5, STIM1, IKBKB, MRTFA, FOLH1, NR4A3, MIXL1,
UBA52, HDAC5, PFN1, TAT, STAT5A, LALBA, PIK3CG, CAMK2G, SKI, CDK1, AMD1, FUT2, FANCM, FYN, MTR, AVPR2, CEACAM8, TNFRSF13C, HOXB8, ARHGEF1, RCAN1, EPYC, DUX4L8, CXCL5, AIF1,
CCL21, CEBPB, HSD11B1, ATN1, ADSS2, HOXD12, ARSA, KIN, JAG2, MLLT1, SOCS2, TXNDC9, FHL1, FOXP2, ACO2, TAGLN, PC, JUND, EZR, PRDM16, FANCF, LARS1, MAP1LC3B, HCK, DUX4L6,
SELENOW, GTF2B, SMPD1, GADD45A, LBX1, CCN3, SERPINF2, ILK, OCSTAMP, PLIN5, CTPS1, TRPC3, STAT6, KRT7, ANGPTL4, TYMS, GAS6, HLA-G, IFNG, HAND1, MDK, PPP1R12A, AGAP3, GLS, BMPR1B,
DKK2, CCNB1, ELN, ENO1, MLYCD, ANG, ELP1, TSKU, PTER, SGCB, BCAN, CCL20, TBCA, CD37, IVL, FBL, SULT2A1, MEN1, ASXL1, TMSB4X, IGHV4-39, SLC2A2, CCDC34, PAX6, EPHB4,
WDFY2, REXO2, F5, ALAS1, GCK, IL13, PNP, SH2B3, PPIG, TNFRSF12A, FOXM1, CCL8, PDPN, HBD, SIX5, UBB, SSPN, NAV1, SIRT3, CSN3, PFKFB3, VAV3, FCGR1A, VEGFB, SLC25A20,
SCO2, RPL13A, EPX, TBP, CRLF1, CISH, SMAD9, ADGRV1, DICER1, JSRP1, ADAM10, BBOX1, FHL2, LAMP2, PTMS, GRN, TWIST2, ERBB3, HLA-DQB3, MPZ, DMTN, TFPI, GCNT2, SNRPA, HSPA8,
FBLL1, TERF1, SLC25A4, HTR3A, LTBP3, NME2, CCR6, FOXK1, ARSH, CHGA, KLRK1, LSR, NOTCH4, EEF1A1P6, CLEC11A, BARX1, KCNJ11, CD164, LDB3, FURIN, NTF4, SERPINA2, LSS, DEK, MANBA,
CCN6, BACH2, PHYH, ST8SIA2, TRPC1, ACKR5, SLC4A1, ADAMTS12, SLC35B2, GSK3A, SLC16A1, LTBP2, FAT1, CLU, BHLHE41, PPP3CA, CELF1, RRAD, IGH, MRI1, ANXA1, PAPSS1, MARS1, SOX10, FGR,
RARRES2, GDF15, POLI, CCK, WIF1, ULK1, DLD, SERPINB1, CD63, UBC, THRA, GALNT3, DAND5, FOXC2, TCF4, IKZF1, LPO, FRY, RFXANK, KCNJ2, HPSE, F7, WNT7A, MYOM1, WIPF2,
TSPAN7, PHGDH, ALOX5, ATG7, MUSTN1, IGHV3-9, RUNX3, DIO2, NELFCD, PTK2B, UNCX, CA6, NPR1, XPNPEP1, MAP4, TNS1, CD2, ITGA10, HJV, MAPK9, DCK, NTS, UGDH, HAX1, TGFBI,
FOXA2, IGHV1-2, CYB5A, SMYD1, ELL, SYNM, TLR1, CTF1, LIG4, SNTB1, PLA2G2A, FXYD5, LMO2, PPIA, CD248, POU2AF1, CHRDL1, NEBL, SURF1, YY1, ABCA1, RPL11, AGPS, FOSB, CTNNB1,
ACACA, B4GALNT2, HOXD4, MATN2, IGLV7-43, RIPK4, FGF3, ABO, FBP1, PIN1, HOXA11, AMPH, MX1, HPRT1, HOXB1, CD1D, SMN1, KLK8, SERPINB6, S1PR1, PFN4, NLE1, RPS27A, PI3, WWTR1,
CD74, CHRFAM7A, EFNB1, DDIT3, HGS, DNMT3A, AMBN, MYL11, GGT2P, TYK2, SIX2, HSF1, PPM1G, FKBP4, M6PR, IGF2R, UGP2, ADAM17, NOTCH3, APAF1, CCL22, CPT1A, FCGR2B, NUMBL, MSC,
GALC, THBS2, HSD11B2, DGAT1, MYPN, CD81, LDHAL6B, MAPK1, PLIN2, ABCC8, HLA-DQA1, FXN, HLA-DMA, CD70, NUMB, RBP4, EYA1, ALCAM, DKK3, EYA2, OAF, RHAG, GUCY2C, FGFRL1, MAP2K3,
RPS14, COPG1, GSTM2, ETV3, ARG1, CX3CL1, CREBBP, TUBA1A, PMP2, ESAM, RHEB, TPRG1L, OTX2, OGT, CLPS, LFNG, FBXO17, SLC51A, ADAM8, MMUT, LONP1, SARS1, IGHV3-30, SCN2A, CNOT8,
CHRNA1, NMS, ARSB

Gene list: skeletal system
The bodily system that consists of the bones, their associated cartilages, and the joints, and supports and protects the body, produces blood cells, and stores minerals. (BRENDA Tissue and Enzyme Source Ontology, BTO_0001486)
